# CHD8

Organism: Homo sapiens
Source: Enrichr library BioPlex 2017
Set type: proteins that physically interact with the named protein or belong to its complex
Resource: http://bioplex.hms.harvard.edu/

Genes (14):
AP2M1, CARD8, IKZF5, NCAPH2, NFATC2IP, PCDH20, PIP4K2A, PSMC3, PSME3, RFPL4B, SPINT2, TBL1Y, XAGE1A, YAF2
